# FOXF1 (forkhead box F1)

Organism: Homo sapiens
Source: ChEA3 tissue library, osteoblast
Content: genes co-expressed with the factor in samples of this tissue

Co-expressed genes (299):
F10, TCIM, OLFM4, TWIST2, RP11-78F17.3, SOCS1, TBX4, TBX5, SALL1, ALDH1A1, SNX19P2, MEIS1, SIM1, FOXF2, CFAP126, PLEKHA6, CHRM2, LINC02572, MASP1, HLA-H, ZNF519P3, ANO4, ACVRL1, RAB3D, CLIC6,
SOD3, SFRP1, EPHB6, S1PR3, CNNM1, FBLN2, SHC3, EIF4BP2, TNFSF13B, COL7A1, AC114755.3, CTD-2545G14.7, C3, ISL2, GLDN, RIPOR3, DAB1, BRINP2, WNT2, PDZK1IP1, TBX3, ADH1B, SERINC2, CYP19A1, OAF,
OSR2, IRAK3, OTULINL, MAB21L1, ADAM33, HOXD12, SLC10A6, CEBPB, CIMAP1B, CPXM2, ECE1, CRABP1, SYPL2, APOD, STRA6, PSG9, ADCY3, PTK2B, SLC39A8, ADM, CYP7B1, CLDN7, LYPD3, NYNRIN, RASL11A,
JAK3, TDRD10, ACKR4, LGALS9, GRK5, PRIMA1, TTTY25P, TNFAIP2, BHLHE22, AC018738.2, SAA2, TRANK1, EDNRB, SECTM1, PCDH8, HOXC13, SOD2, RP1-4G17.5, CD79B, HPSE2, SAA2-SAA4, CP, CHKB-CPT1B, IRS2, DKK1,
PRSS59P, GPRC5B, LMTK3, ADH1A, CD1D, RP11-44N12.4, RPL3P2, RASL12, PISD, SHOX2, TLE1, PRKG2, CLUHP1, CTD-2230M5.3, DEFB129, KRTAP13-6P, MED15P4, NDUFA5P8, RP11-715L17.1, RPL7AP12, TIMM17BP1, TRIM51DP, CLU, C1QTNF1, HCG4P11,
TNFSF14, POU2AF3, FBLN1, RGL3, PGM5, APCDD1, OR7E4P, MTATP6P13, CYP24A1, CEBPD, CHRDL1, KRT38, HSD11B1, UNC93B2, SNCAIP, BATF2, LDB1, SERPINH1P1, GPR153, STAT5B, RP3-509I19.1, ADGRD1, KCNIP2, RPL36A-HNRNPH2, C1RL,
ROM1, ADGRA2, REXO1L2P, GJD3, PITX1, CLDN23, AC234582.2, C1R, GRAMD1A, RARRES2, SLC26A6, ATXN7L2, TERT, ARID3A, DPT, FAM167B, MAGEC2, PGM5P4, STOM, POM121L7P, IRF2BPL, SERPING1, RP11-15E1.6, TYMP, RARRES1,
ZFP36, OR10Q1, ISL1, PKD1L2, POM121L1P, PRR5, RASL11B, IRX1, TBKBP1, POR, CAPN3, HOXD13, AGTRAP, MYLKP1, OR13C2, RGCC, GLRXP3, FRAS1, CFB, RP11-104C4.4, EIF4A2P3, MBL1P, XXBAC-BPG246D15.9, SIRPAP1, TNFSF12,
DENND2D, SHOX, SORBS1, YPEL4, RBMS1P1, SULT1C2, CDC20P1, PCDH8P1, GLUL, METTL25B, OBSL1, ARHGEF25, NIPAL4, POM121L9P, RP11-396M11.1, RP11-1035H13.3, POM121L3P, OPRL1, CDC42EP4, CH17-478G19.2, SAA1, SIX5, C10orf105, MGAT1, RP11-54F2.1,
GRTP1, CSF1, XPC, NAMPTP1, CSF3, TSPOAP1, CD248, FYB1, PIK3R1, ZBTB16, CD7, IL15RA, KRTAP10-9, CTA-351J1.1, CASP1, ZNF703, CBX7, GGTLC2, GRIA1, ADRA1B, EEF1A1P10, LRP1B, C1S, TMEM25, UNC93B5,
OSR1, TWIST1, EHD3, RP11-461G12.2, NDN, ALDH3B1, CHST7, CRTC1, MARCHF10, LY75-CD302, ITPKC, MAP3K12, RP13-88F20.1, BMP4, ZNF536, MBL3P, COL16A1, AVIL, RBPMS, PGAM2, EEPD1, NYAP1, ATP6V0CP3, KRT8P48, TMEM79,
PSG10P, OR7D4, CTD-2576F9.1, ELF3, RP11-589F5.4, CPSF1, OBSCN, FBLN5, TRABD2A, ACBD4, ORM1, S1PR2, TPRA1, RGS2, PTPRU, ATP5F1EP2, CFD, TMEM140, TMT1A, TNIP2, ADHFE1, OR4D8P, SLC25A5P9, RP11-887P2.3
